# NK T cell lineage commitment

Organism: Canis lupus familiaris
Source: Gene Ontology annotations
Aspect: biological process
Evidence codes: IEA electronic annotation

The process in which a pro-T cell becomes committed to becoming an NK T cell.

Genes annotated directly (1):
- TOX (thymocyte selection associated high mobility group box): involved in, IEA

Identifier: GO:0002364
Synonyms: natural killer T lymphocyte lineage commitment; natural killer T-cell lineage commitment; natural killer T-lymphocyte lineage commitment; NK T lymphocyte lineage commitment; NK T-cell lineage commitment; NK T-lymphocyte lineage commitment
Parent terms: is a alpha-beta T cell lineage commitment; part of NK T cell differentiation
